microRNA set: NPM3
Species: Homo sapiens
Database: miEAA, miRTarBase mature

microRNAs (68):
hsa-miR-124-3p, hsa-miR-181a-5p, hsa-miR-181b-5p, hsa-miR-181c-5p, hsa-miR-181d-5p, hsa-miR-320a-3p, hsa-miR-320b, hsa-miR-320c, hsa-miR-320d, hsa-miR-320e, hsa-miR-3613-3p, hsa-miR-365a-3p, hsa-miR-365b-3p, hsa-miR-369-3p, hsa-miR-374a-5p, hsa-miR-374b-5p, hsa-miR-3973, hsa-miR-4262, hsa-miR-4313, hsa-miR-4429, hsa-miR-4528, hsa-miR-4668-5p, hsa-miR-488-3p, hsa-miR-495-3p, hsa-miR-503-3p,
hsa-miR-510-3p, hsa-miR-5197-3p, hsa-miR-520g-3p, hsa-miR-520h, hsa-miR-548a-5p, hsa-miR-548ab, hsa-miR-548ac, hsa-miR-548ad-5p, hsa-miR-548ae-5p, hsa-miR-548ak, hsa-miR-548am-5p, hsa-miR-548ap-5p, hsa-miR-548aq-5p, hsa-miR-548ar-5p, hsa-miR-548as-5p, hsa-miR-548au-5p, hsa-miR-548av-5p, hsa-miR-548ay-5p, hsa-miR-548b-5p, hsa-miR-548bb-3p, hsa-miR-548bb-5p, hsa-miR-548c-5p, hsa-miR-548d-3p, hsa-miR-548d-5p, hsa-miR-548h-3p,
hsa-miR-548h-5p, hsa-miR-548i, hsa-miR-548j-5p, hsa-miR-548k, hsa-miR-548o-5p, hsa-miR-548w, hsa-miR-548y, hsa-miR-548z, hsa-miR-559, hsa-miR-5688, hsa-miR-5692b, hsa-miR-5692c, hsa-miR-6131, hsa-miR-7-1-3p, hsa-miR-7-2-3p, hsa-miR-802, hsa-miR-8054, hsa-miR-99a-5p
